Organism: Homo sapiens
Source: Harmonizome dataset DrugBank Drug Targets
Set type: drug
Association: protein-drug associations by manual literature curation
Measurement: association by literature curation

Genes (7):
DAO PRDX5 RAB9A RIDA SLC16A1 SLC22A8 SLCO2B1

Gene list: Benzoic Acid
A compound comprising a benzene ring core carrying a carboxylic acid substituent. (Chemical Entities of Biological Interest Ontology, CHEBI_30746)
Link: http://www.drugbank.ca/drugs/DB03793
